Organism: Homo sapiens
Source: Harmonizome dataset CCLE Cell Line Gene Mutation Profiles
Set type: cell line
Association: gene-cell line associations by mutation of gene in cell line
Measurement: gene mutation by hybrid capture sequencing

Genes (70):
AAK1, ADAM28, ALPK1, ANKK1, ARHGAP29, ATP13A5, BMPR2, BRD3, CACNB2, CARD10, CDK11B, CEP43, CLTCL1, DACH1, DFFA, DTX1, DYRK1A, EIF4E, EPHA6, EXT1, FGFR3, FLI1, GLYATL2, GRIA3, GUCY2C,
HIF1A, HNF1A, HSP90B1, ILK, ITPR2, KAT6A, KAT6B, KLK7, LRP1B, MAGEB16, MAML3, MAP3K1, MAP3K14, MAPKAPK3, MARK1, MEF2A, NCAM1, NCOA3, NEK3, NEK5, NPM1, NPR1, NR1H2, PAX3, PCSK7,
PDE4DIP, PIK3C2G, PMS1, PRKDC, RBPJ, RECQL4, SMAD3, SNX19, STAT1, TCF12, TEC, TESK2, TLE1, TMEM123, TNFRSF11B, TP53, TRPM7, TSSK3, TTN, VEGFC

Set: BICR16
cell line derived from upper_aerodigestive_tract (Cancer Cell Line Encyclopedia)
